Organism: Gallus gallus
Source: Gene Ontology annotations
Aspect: biological process
Evidence codes: IBA biological aspect of ancestor; IEA electronic annotation

Genes annotated directly (2):
- ACD (adrenocortical dysplasia homolog): involved in, IBA
- TEN1 (TEN1 CST complex subunit): involved in, IBA; IEA

Genes annotated directly: involved in, IEA (10):
- PINX1 (PIN2 (TERF1) interacting telomerase inhibitor 1)
- GN3L (G protein nucleolar 3 like)
- DCP2 (decapping mRNA 2)
- TERF1 (telomeric repeat binding factor 1)
- PIF1 (PIF1 5'-to-3' DNA helicase)
- POT1 (protection of telomeres 1)
- NAT10 (N-acetyltransferase 10)
- EXOSC10 (exosome component 10)
- STN1 (STN1, CST complex subunit)
- HNRNPU (heterogeneous nuclear ribonucleoprotein U)

GO term: negative regulation of telomere maintenance via telomerase
Any process that stops, prevents, or reduces the frequency, rate or extent of the addition of telomeric repeats by telomerase.
Identifier: GO:0032211
Synonyms: down regulation of telomere maintenance via telomerase activity; down-regulation of telomere maintenance via telomerase activity; downregulation of telomere maintenance via telomerase activity
Parent terms: is a regulation of telomere maintenance via telomerase; is a negative regulation of telomere maintenance via telomere lengthening; is a negative regulation of DNA biosynthetic process
Regulates: negatively regulates telomere maintenance via telomerase
